# intercalated disc

Organism: Homo sapiens
Source: Harmonizome dataset GO Cellular Component Annotations 2015
Set type: cellular component

A complex cell-cell junction at which myofibrils terminate in cardiomyocytes; mediates mechanical and electrochemical integration between individual cardiomyocytes. The intercalated disc contains regions of tight mechanical attachment (fasciae adherentes and desmosomes) and electrical coupling (gap junctions) between adjacent cells. (Gene Ontology, GO_0014704)

Genes (37):
PGM5, GJA1, OBSL1, KCNJ2, ANKRD23, SLC8A1, GJA5, DLG1, FGF13, YWHAH, AKAP6, SCN1A, DSP, CDH2, PKP2, SCN4B, SCN1B, VAMP5, ANK2, TJP1, PAK1, KCNA5, KCNJ11, MYH1, DSG2,
SLC9A1, DSC2, ATP1B1, SCN2A, CTNNA1, ITGB1, CAV3, GJC1, ANK3, RANGRF, SCN5A, JUP

Link: http://amigo.geneontology.org/amigo/term/GO:0014704
